# Trafficking: ER/Golgi: oligomeric Golgi complex

Organism: Caenorhabditis elegans
Source: WormCat

Genes (8):
cogc-1, cogc-2, cogc-3, cogc-4, cogc-5, cogc-6, cogc-8, ndc-80
